FHA2 binding targets
Arabidopsis thaliana, Plant Cistrome DAP-seq (O'Malley et al. 2016)

Family: FHA
Product: SMAD/FHA domain-containing protein
GEO sample: GSM1925291
Assay: DAP-seq on native, methylated leaf genomic DNA
Peaks: 100
Target rule: peak summit from 1,000 bp upstream to 200 bp downstream of the gene start

Genes with a peak near their start (31):
AT3G15534, AT3G57770, AT5G60250, AT3G58877, AT4G03610, BCS1, SmD3, AT5G24460, BLH7, AT2G01023, AT2G24700, AT2G43960, IAA29, AT4G31760, AT1G66810, AT4G09970, AT1G49570, AT1G52110, HA8, AT5G46490, STZ, AT2G38900, AT4G03600, AT3G53990, AT3G03405,
AT3G15940, OLEO4, AT5G10340, SEN2, RR19, NHL25
